Set: stature
Species: Homo sapiens
Database: Enrichr library OMIM Expanded
Set type: genes associated with a disease
Resource: http://www.omim.org/downloads

Genes (99):
- ADCY1 (adenylate cyclase 1)
- ADCY2 (adenylate cyclase 2)
- ADCY5 (adenylate cyclase 5)
- ADORA2A (adenosine A2a receptor)
- ADRB2 (adrenoceptor beta 2)
- AHR (aryl hydrocarbon receptor)
- AIP (AHR interacting HSP90 co-chaperone)
- AKAP13 (A-kinase anchoring protein 13)
- APC (APC regulator of Wnt signaling pathway)
- ARHGEF4 (Rho guanine nucleotide exchange factor 4)
- ARNT (aryl hydrocarbon receptor nuclear translocator)
- AXIN2 (axin 2)
- BUB1 (BUB1 mitotic checkpoint serine/threonine kinase)
- CAV1 (caveolin 1)
- CAV3 (caveolin 3)
- CCND1 (cyclin D1)
- CDK1 (cyclin dependent kinase 1)
- CDX2 (caudal type homeobox 2)
- CEBPA (CCAAT enhancer binding protein alpha)
- CGA (glycoprotein hormones, alpha polypeptide)
- CREB1 (cAMP responsive element binding protein 1)
- CREBBP (CREB binding lysine acetyltransferase)
- CRHR1 (corticotropin releasing hormone receptor 1)
- CSNK2A1 (casein kinase 2 alpha 1)
- CSNK2A2 (casein kinase 2 alpha 2)
- CTBP1 (C-terminal binding protein 1)
- CTNNB1 (catenin beta 1)
- CXCR2 (C-X-C motif chemokine receptor 2)
- DRD1 (dopamine receptor D1)
- DRD2 (dopamine receptor D2)
- EGFR (epidermal growth factor receptor)
- EP300 (EP300 lysine acetyltransferase)
- FOS (Fos proto-oncogene, AP-1 transcription factor subunit)
- FUS (FUS DNA/RNA binding protein)
- GHR (growth hormone receptor)
- GHSR (growth hormone secretagogue receptor)
- GIPC1 (GIPC PDZ domain containing family member 1)
- GNAI2 (G protein subunit alpha i2)
- GNAQ (G protein subunit alpha q)
- GNAS (GNAS complex locus)
- GTF2B (general transcription factor IIB)
- HDAC2 (histone deacetylase 2)
- HMGA2 (high mobility group AT-hook 2)
- HNF1A (HNF1 homeobox A)
- HNF1B (HNF1 homeobox B)
- HNF4A (hepatocyte nuclear factor 4 alpha)
- HSP90AA1 (heat shock protein 90 alpha family class A member 1)
- IGF1R (insulin like growth factor 1 receptor)
- IQGAP1 (IQ motif containing GTPase activating protein 1)
- JAK1 (Janus kinase 1)
- JAK2 (Janus kinase 2)
- KPNA2 (karyopherin subunit alpha 2)
- LHB (luteinizing hormone subunit beta)
- LHCGR (luteinizing hormone/choriogonadotropin receptor)
- LHX4 (LIM homeobox 4)
- MEN1 (menin 1)
- MRSS
- NCOR2 (nuclear receptor corepressor 2)
- NFKB1 (nuclear factor kappa B subunit 1)
- NHERF1 (NHERF family PDZ scaffold protein 1)
- NR2F1 (nuclear receptor subfamily 2 group F member 1)
- OPRD1 (opioid receptor delta 1)
- PIK3R1 (phosphoinositide-3-kinase regulatory subunit 1)
- PLAG1 (PLAG1 zinc finger)
- POU2F1 (POU class 2 homeobox 1)
- PPARA (peroxisome proliferator activated receptor alpha)
- PPP2CA (protein phosphatase 2 catalytic subunit alpha)
- PRKACA (protein kinase cAMP-activated catalytic subunit alpha)
- PTGIR (prostaglandin I2 receptor)
- PTK2 (protein tyrosine kinase 2)
- PTPN13 (protein tyrosine phosphatase non-receptor type 13)
- PTPRK (protein tyrosine phosphatase receptor type K)
- PTPRU (protein tyrosine phosphatase receptor type U)
- RELA (RELA proto-oncogene, NF-kB subunit)
- RGS18 (regulator of G protein signaling 18)
- SHOX (SHOX homeobox)
- SMAD1 (SMAD family member 1)
- STAT3 (signal transducer and activator of transcription 3)
- STQTL1
- STQTL10 (Stature QTL 10)
- STQTL11 (Stature QTL 11)
- STQTL12 (Stature QTL 12)
- STQTL13 (Stature QTL 13)
- STQTL14 (Stature QTL 14)
- STQTL15 (Stature QTL 15)
- STQTL16 (Stature QTL 16)
- STQTL17 (Stature QTL 17)
- STQTL2 (stature quantitative trait locus 2)
- STQTL3 (stature quantitative trait locus 3)
- STQTL4 (stature quantitative trait locus 4)
- STQTL5 (stature quantitative trait locus 5)
- STQTL6 (stature quantitative trait locus 6)
- STQTL7 (stature quantitative trait locus 7)
- STQTL8 (stature quantitative trait locus 8)
- TFAP2A (transcription factor AP-2 alpha)
- THRA (thyroid hormone receptor alpha)
- TSHB (thyroid stimulating hormone subunit beta)
- TSHR (thyroid stimulating hormone receptor)
- VIPR1 (vasoactive intestinal peptide receptor 1)
